Set: Increased Food Intake MP:0011939
Species: Mus musculus
Database: Enrichr library MGI Mammalian Phenotype Level 4 2024
Set type: genes associated with a phenotype
Resource: http://www.informatics.jax.org/

Genes (101):
Hdac4 Zeb1 Bscl2 Ffar1 Lrp1b Cdo1 Grn TUBA3C Tgfb1 Atm Ferry3 Atp2b1 Gpr50 Sqstm1 Gnas Bcat2 Apoe Drd2 Nr1h4 Lep Actb Ncor1 Unc5c Mchr1 Lztfl1
Adipor2 Ush1c Pomc Acot13 Nucks1 Pttg1 Lmtk3 Ccdc198 Becn2 Tmem18 Bbs7 Cyb5r4 Mboat4 Lipa INS Plin1 Arid5b Myo7a Ppp1r3g Cebpa Snap25 Agpat2 Hrh1 Otp Apmap
Lypd3 Hif1an Fmo5 Bbs1 Alms1 Folh1 Fto Tlr2 Mc4r Cidec Gpr61 Acer1 Ghr THUMPD3-AS1 Apoa4 Tnks Gdf15 Sirt7 Osmr Brs3 Lepr Htr2c Sirt1 Leprot Gpr26
Slc5a2 Gfra2 Slc25a25 C8ORF44-SGK3 C1qtnf9 Cckbr Slurp1 Ace Vegfd Mstn Cav1 Lipe Tub Ccdc80 Pnpla7 Umod Hsd11b1 Npy6r Nos2 Agrp Bdnf Aldh3a2 a Csf2 Rai1
Tafa1
